Cell type: Endothelial cell, Bronchial vessel
Species: Homo sapiens
Database: CellMarker 2.0
Cell Ontology: CL:0000115
Papers: A molecular cell atlas of the human lung from single-cell RNA sequencing. Nature 2020 (PMID 33208946)
Tissue: Bronchial vessel
Condition: normal

Marker genes (6):
- ACKR1 (atypical chemokine receptor 1 (Duffy blood group)): experiment (PMID 33208946)
- BMX (BMX non-receptor tyrosine kinase): experiment (PMID 33208946)
- CA4 (carbonic anhydrase 4): experiment (PMID 33208946)
- GJA5 (gap junction protein alpha 5): experiment (PMID 33208946)
- PDPN (podoplanin): experiment (PMID 33208946)
- PROX1 (prospero homeobox 1): experiment (PMID 33208946)
